Compound: COMBRETASTATIN A4
Species: Homo sapiens
Database: Probes & Drugs

Targets (21):
- TUBB8 (tubulin beta 8 class VIII): biochemical pActivity 5.92; cellular pActivity 6.92
- TUBA4A (tubulin alpha 4a): biochemical pActivity 5.92; cellular pActivity 6.92
- SLC22A6 (solute carrier family 22 member 6): cellular pActivity 4.38
- BETA-TUBULIN: biochemical pActivity 5.71
- SLC22A2 (solute carrier family 22 member 2): cellular pActivity 4.21
- TUBB1 (tubulin beta 1 class VI): biochemical pActivity 5.92; cellular pActivity 6.92
- TUBA1A (tubulin alpha 1a): biochemical pActivity 5.92
- TUBA1C (tubulin alpha 1c): biochemical pActivity 5.92; cellular pActivity 6.92
- SLCO2B1 (solute carrier organic anion transporter family member 2B1): cellular pActivity 4.91
- TUBA3E (tubulin alpha 3e): biochemical pActivity 5.92; cellular pActivity 6.92
- TUBA1B (tubulin alpha 1b): biochemical pActivity 5.92; cellular pActivity 6.92
- ABCB1 (ATP binding cassette subfamily B member 1): cellular pActivity 8.06
- TUBA3C (tubulin alpha 3c): biochemical pActivity 5.92; cellular pActivity 6.92
- SLC22A8 (solute carrier family 22 member 8): cellular pActivity 4.79
- TUBB6 (tubulin beta 6 class V): biochemical pActivity 5.92; cellular pActivity 6.92
- TUBB4B (tubulin beta 4B class IVb): biochemical pActivity 5.92; cellular pActivity 6.92
- TUBB2A (tubulin beta 2A class IIa): biochemical pActivity 5.92; cellular pActivity 6.92
- TUBB4A (tubulin beta 4A class IVa): biochemical pActivity 5.92; cellular pActivity 6.92
- TUBB2B (tubulin beta 2B class IIb): biochemical pActivity 5.92
- TUBB (tubulin beta class I): biochemical pActivity 5.92; cellular pActivity 6.92
- TUBB3 (tubulin beta 3 class III): biochemical pActivity 5.92; cellular pActivity 6.92
